Organism: Homo sapiens
Source: miEAA, miRTarBase mature

microRNAs (19):
- hsa-miR-134-5p
- hsa-miR-2277-5p
- hsa-miR-3118
- hsa-miR-3178
- hsa-miR-3180
- hsa-miR-3180-3p
- hsa-miR-3196
- hsa-miR-328-5p
- hsa-miR-4706
- hsa-miR-4749-5p
- hsa-miR-4779
- hsa-miR-5787
- hsa-miR-6777-5p
- hsa-miR-6816-5p
- hsa-miR-6825-5p
- hsa-miR-6885-5p
- hsa-miR-6889-5p
- hsa-miR-7106-5p
- hsa-miR-765

microRNA set: TULP1
